19895320-Table2
Homo sapiens, Harmonizome dataset GeneSigDB Published Gene Signatures

Study: PMID:19895320
Link: http://genesigdb.org/genesigdb/signaturedetail.jsp?signatureId=19895320-Table2
Set type: PubMedID
Association: gene-PubMedID associations by PubMedID of publication reporting gene signature
Measurement: association by data aggregation

Genes (63):
- MIR100 (microRNA 100)
- MIR103A1 (microRNA 103a-1)
- MIR105-1 (microRNA 105-1)
- MIR106A (microRNA 106a)
- MIR10A (microRNA 10a)
- MIR125A (microRNA 125a)
- MIR125B1 (microRNA 125b-1)
- MIR126 (microRNA 126)
- MIR130A (microRNA 130a)
- MIR130B (microRNA 130b)
- MIR132 (microRNA 132)
- MIR141 (microRNA 141)
- MIR148A (microRNA 148a)
- MIR150 (microRNA 150)
- MIR151A (microRNA 151a)
- MIR15A (microRNA 15a)
- MIR15B (microRNA 15b)
- MIR16-1 (microRNA 16-1)
- MIR17 (microRNA 17)
- MIR181A1 (microRNA 181a-1)
- MIR181B1 (microRNA 181b-1)
- MIR181C (microRNA 181c)
- MIR182 (microRNA 182)
- MIR183 (microRNA 183)
- MIR185 (microRNA 185)
- MIR186 (microRNA 186)
- MIR191 (microRNA 191)
- MIR194-1 (microRNA 194-1)
- MIR195 (microRNA 195)
- MIR199A1 (microRNA 199a-1)
- MIR19A (microRNA 19a)
- MIR200A (microRNA 200a)
- MIR200C (microRNA 200c)
- MIR21 (microRNA 21)
- MIR210 (microRNA 210)
- MIR214 (microRNA 214)
- MIR222 (microRNA 222)
- MIR223 (microRNA 223)
- MIR23A (microRNA 23a)
- MIR23B (microRNA 23b)
- MIR25 (microRNA 25)
- MIR26A1 (microRNA 26a-1)
- MIR26B (microRNA 26b)
- MIR27A (microRNA 27a)
- MIR27B (microRNA 27b)
- MIR29A (microRNA 29a)
- MIR301A (microRNA 301a)
- MIR30B (microRNA 30b)
- MIR30C1 (microRNA 30c-1)
- MIR30D (microRNA 30d)
- MIR320A (microRNA 320a)
- MIR324 (microRNA 324)
- MIR335 (microRNA 335)
- MIR342 (microRNA 342)
- MIR374A (microRNA 374a)
- MIR95 (microRNA 95)
- MIR96 (microRNA 96)
- MIR98 (microRNA 98)
- MIRLET7A1 (microRNA let-7a-1)
- MIRLET7B (microRNA let-7b)
- MIRLET7D (microRNA let-7d)
- MIRLET7E (microRNA let-7e)
- MIRLET7G (microRNA let-7g)
